Organism: Homo sapiens
Source: miEAA, NPInter mature

microRNAs (5):
- hsa-miR-4262
- hsa-miR-543
- hsa-miR-370-3p
- hsa-miR-181b-3p
- hsa-miR-154-3p

microRNA set: NONHSAG026440
